Gene set: steatosis
Species: Homo sapiens
Database: Harmonizome dataset GeneRIF Biological Term Annotations
Set type: biological term
Association: gene-biological term associations from literature-supported statements describing functions of genes
Measurement: association by literature curation

Genes (82):
- GGT2P (gamma-glutamyltransferase 2, pseudogene)
- PON1 (paraoxonase 1)
- FASN (fatty acid synthase)
- PPARD (peroxisome proliferator activated receptor delta)
- FGFR4 (fibroblast growth factor receptor 4)
- NR1H3 (nuclear receptor subfamily 1 group H member 3)
- TNF (tumor necrosis factor)
- HADH (hydroxyacyl-CoA dehydrogenase)
- PLIN1 (perilipin 1)
- APOC3 (apolipoprotein C3)
- FAS (Fas cell surface death receptor)
- APOA1 (apolipoprotein A1)
- NCAN (neurocan)
- PTEN (phosphatase and tensin homolog)
- STAT3 (signal transducer and activator of transcription 3)
- GGT1 (gamma-glutamyltransferase 1)
- RBP4 (retinol binding protein 4)
- LMNA (lamin A/C)
- CD44 (CD44 molecule (IN blood group))
- NOTCH1 (notch receptor 1)
- OGA (O-GlcNAcase)
- UCP1 (uncoupling protein 1)
- CRP (C-reactive protein)
- ADIPQTL3 (Circulating adiponectin QTL on chromosome 14)
- ADIPOR2 (adiponectin receptor 2)
- IGFBP3 (insulin like growth factor binding protein 3)
- SLC27A5 (solute carrier family 27 member 5)
- TP53 (tumor protein p53)
- MTHFR (methylenetetrahydrofolate reductase)
- CD36 (CD36 molecule (CD36 blood group))
- PPARA (peroxisome proliferator activated receptor alpha)
- MTDH (metadherin)
- PNPLA3 (patatin like domain 3, 1-acylglycerol-3-phosphate O-acyltransferase)
- CYP2E1 (cytochrome P450 family 2 subfamily E member 1)
- IL6 (interleukin 6)
- RARRES2 (retinoic acid receptor responder 2)
- LEPR (leptin receptor)
- GRB2 (growth factor receptor bound protein 2)
- BHMT (betaine--homocysteine S-methyltransferase)
- FTL (ferritin light chain)
- ESR1 (estrogen receptor 1)
- APOC1 (apolipoprotein C1)
- EGFR (epidermal growth factor receptor)
- CCAR2 (cell cycle and apoptosis regulator 2)
- GCKR (glucokinase regulator)
- CYBB (cytochrome b-245 beta chain)
- APOB (apolipoprotein B)
- KEAP1 (kelch like ECH associated protein 1)
- IGF1 (insulin like growth factor 1)
- ABCA1 (ATP binding cassette subfamily A member 1)
- FGF21 (fibroblast growth factor 21)
- CCL2 (C-C motif chemokine ligand 2)
- NR1H2 (nuclear receptor subfamily 1 group H member 2)
- MIR27A (microRNA 27a)
- AHSG (alpha 2-HS glycoprotein)
- MIR122 (microRNA 122)
- MIR10B (microRNA 10b)
- ATP8B1 (ATPase phospholipid transporting 8B1)
- ADIPOR1 (adiponectin receptor 1)
- MTOR (mechanistic target of rapamycin kinase)
- SIRT1 (sirtuin 1)
- PRKAB1 (protein kinase AMP-activated non-catalytic subunit beta 1)
- NAMPT (nicotinamide phosphoribosyltransferase)
- TNFSF10 (TNF superfamily member 10)
- ST6GAL1 (ST6 beta-galactoside alpha-2,6-sialyltransferase 1)
- LEP (leptin)
- EGR1 (early growth response 1)
- APPL2 (adaptor protein, phosphotyrosine interacting with PH domain and leucine zipper 2)
- MTTP (microsomal triglyceride transfer protein)
- KRT18 (keratin 18)
- APPL1 (adaptor protein, phosphotyrosine interacting with PH domain and leucine zipper 1)
- SERPINE1 (serpin family E member 1)
- ADIPOQ (adiponectin, C1Q and collagen domain containing)
- FTH1 (ferritin heavy chain 1)
- LEPQTL1 (Leptin, serum levels of)
- UCP3 (uncoupling protein 3)
- PPARG (peroxisome proliferator activated receptor gamma)
- SPP1 (secreted phosphoprotein 1)
- PPP1R3B (protein phosphatase 1 regulatory subunit 3B)
- AKT1 (AKT serine/threonine kinase 1)
- SREBF1 (sterol regulatory element binding transcription factor 1)
- IFNL3 (interferon lambda 3)
